trigeminal placode
Danio rerio, FishEnrichr library Phenotype GeneRIF Predicted zscore

Set type: genes predicted for the term from their co-expression with genes already linked to it

Genes (110):
rps19, wls, cdon, pitx3, her8a, lum, creb3l2, meox1, sparc, pou3f2b, otx2b, prdm12b, col1a1b, smo, ascl1b, mdka, scinla, six6b, foxc1b, neurog1, gbx2, fezf2, fus, pax6b, sec31a,
yap1, cdkn1ca, naca, dla, dlx6a, meis1b, tox, rpl22l1, ebf2, itgav, jupa, rab11a, pak2a, six3b, wnt5b, gli2a, cdh2, nr2f1a, olig4, dlx2a, isl2a, mmp14a, tbx2b, bhlhe22, col4a6,
nr2e1, rpl5a, prdx1, smad1, alcama, foxq1a, ewsr1a, nkx6-2, rpl22, selenoh, vsx2, enc3, cav1, tfap2a, aqp3a, col4a5, fgfr2, otpa, rpl36, otpb, ackr3b, cemip2, tp63, ajuba, cfl1l,
twist3, hoxd4a, net1, sp9, tfap2c, dbx1b, hmx1, lmx1ba, anxa3a, znf503, dlx1a, pcdh18b, dld, pax6a, ybx1, jam3b, itga6b, barx1, ptmab, evx2, cxcl12b, cd2ap, boc, tmsb4x, tnnt3a,
dlx3b, ascl1a, cyp26c1, notch3, dlx5a, tbx2a, col18a1a, vsx1, rax, serpinh1b
